Clemastine
Homo sapiens, Enrichr library IDG Drug Targets 2022

Set type: protein targets of a drug or compound
Resource: https://drugcentral.org/

Genes (30):
ADRA1A ADRA1B ADRA1D ADRA2A ADRA2B ADRA2C CHRM1 CHRM2 CHRM3 CHRM4 CHRM5 CYP2C19 CYP2D6 DRD1 DRD2 DRD3 HRH1 HRH2 HTR1B HTR2A HTR2B HTR2C HTR6 KCNH2 PGRMC1
SIGMAR1 SLC22A1 SLC6A2 SLC6A3 TMEM97
